DNA strand elongation
Rattus norvegicus, Reactome, Enrichment Map gene sets

Identifier: 10183709
Note: members projected from human orthologs

Genes (24):
- Lig1 (DNA ligase 1)
- Rfc1 (replication factor C subunit 1)
- Pold3 (DNA polymerase delta 3, accessory subunit)
- Rfc2 (replication factor C subunit 2)
- Pcna (proliferating cell nuclear antigen)
- Rpa2 (replication protein A2)
- Gins2 (GINS complex subunit 2)
- Gins1 (GINS complex subunit 1)
- Rpa3 (replication protein A3)
- Gins4 (GINS complex subunit 4)
- Rfc5 (replication factor C subunit 5)
- Rpa1 (replication protein A1)
- Fen1 (flap structure-specific endonuclease 1)
- Rfc4 (replication factor C subunit 4)
- Prim1 (DNA primase subunit 1)
- Pola1 (DNA polymerase alpha 1, catalytic subunit)
- Rfc3 (replication factor C subunit 3)
- Pola2 (DNA polymerase alpha 2, accessory subunit)
- Pold1 (DNA polymerase delta 1, catalytic subunit)
- Prim2 (DNA primase subunit 2)
- Dna2 (DNA replication helicase/nuclease 2)
- Pold2 (DNA polymerase delta 2, accessory subunit)
- Pold4 (DNA polymerase delta 4, accessory subunit)
- Gins3 (GINS complex subunit 3)
